Organism: Macaca mulatta
Source: Gene Ontology annotations
Aspect: biological process
Evidence codes: IEA electronic annotation

Genes annotated directly (1):
- AKR1B1 (aldo-keto reductase family 1 member B): involved in, IEA

Further genes annotated to more specific terms (1):
- SORD (sorbitol dehydrogenase)

GO term: D-sorbitol metabolic process
The chemical reactions and pathways involving sorbitol (D-glucitol), one of the ten stereoisomeric hexitols. It can be derived from glucose by reduction of the aldehyde group.
Identifier: GO:0006060
Synonyms: sorbitol metabolism
Parent terms: is a hexitol metabolic process
Child terms with annotated genes: D-sorbitol catabolic process (1)
